Organism: Mus musculus
Source: Alliance of Genome Resources disease annotations
Evidence codes: IEA electronic annotation

Associated genes (2):
- Pecam1 (platelet/endothelial cell adhesion molecule 1): marker via orthology, IEA based on PECAM1 (Hsa)
- Cat (catalase): marker via orthology, IEA based on CAT (Hsa)

Disease: chronic venous insufficiency
A venous insufficiency that is characterized by lower extremity swelling, hyperpigmentation, pruritus and venous ulceration caused by blood pooling in the veins.
Identifier: DOID:0050853
Synonyms: Chronic Venous Disease; Chronic Venous Insufficiencies
Parent terms: is a venous insufficiency
